# ZNF84 (zinc finger protein 84)

Organism: Homo sapiens
Source: ChEA3 tissue library, muscle
Content: genes co-expressed with the factor in samples of this tissue

Co-expressed genes (300):
ATRX, ZNF12, ZFYVE16, VPS54, ZDHHC17, PTAR1, SMAD5, SF3B1, SENP6, RC3H2, CCNT2, RBM12B, ZMYM2, CHD9, DCAF16, RBAK, MIB1, SUDS3, ZNF606, ZNF148, ZNF292, ZNF644, PDS5B, SREK1, ZFP30,
PIKFYVE, PJA2, PHIP, TBL1XR1, ZC3H11A, NUFIP2, POLI, ZNF510, MARCHF7, PRP4K, CPLANE1, PBRM1, ZNF260, UBXN7, NSD3, TTC14, DDX6, CTDSPL2, TRIM33, ERCC6L2, BDP1, ZNF655, KLF12, DMTF1, ZNF417,
ZKSCAN1, SENP7, ATM, DMXL1, ARHGAP5, MAP3K2, MTX3, SP3, TRPM7, DCP2, ZDHHC21, MATR3, USP34, LCORL, CDK13, SLC25A36, BRWD1, MON2, RLF, ZZZ3, ZNF770, CNOT6L, CMTR2, TIA1, KIDINS220,
MKLN1, TASOR, ZNF559, APPBP2, TTC3, ZMYM4, SCAF11, NPHP3, KMT5B, ATF2, CEP57, DOP1A, BBX, ATAD2B, RIMKLB, FUBP1, PPP6R3, ZBTB41, MAGI3, LRP6, ZNF451, AQR, SMARCAD1, MYO9A, CEP295,
CEP97, BCLAF1, RO60, PAXBP1, ARFGEF1, KATNBL1, NHLRC3, CHD6, MBTD1, NSD1, MIER3, MAN1A2, CCDC14, ZBTB10, PHC3, MLH3, ARID4B, HEATR5B, PANK3, PIK3CA, BMPR1A, NR2C2, PTBP2, TNKS, ZNF189,
PPP4R2, ZNF33B, CENPC, N4BP2, ZNF197, CASD1, ZKSCAN8, TOP2B, CEP192, MTMR9, BTAF1, PGGT1B, ZBTB37, SENP5, ZNF776, PDS5A, ICE1, CREB1, SEPSECS, ERBIN, SMC5, XIAP, ZNF614, PHF3, SECISBP2L,
CPSF6, DICER1, DENND4C, ZNF248, SMAD4, SLK, EPM2AIP1, ANKRD36, RLIM, C2CD5, ITCH, LTN1, NKTR, MGA, ALMS1, ATP7A, RGPD6, ETNK1, RNF19A, LATS1, TMEM168, SLF2, LRBA, FAT4, SMCHD1,
SPG11, RAB11FIP2, RBM5, ZNF207, INTS2, DDX17, BIRC6, ZNF83, RBM26, RNF217, ZNF514, WDR33, CILK1, XPO1, ATP11B, ZNF594, TP53BP1, OTULIN, ZNF254, PNISR, BTBD7, ZNF436, PKN2, TRIP12, SIKE1,
RBM27, NPAT, ZNF704, ATF7IP, WDFY3, FAM135A, IREB2, CRYBG3, MPHOSPH9, MALT1, RBM39, XRN1, BOD1L1, ZNF484, ANKRD36C, HOOK3, ZNF418, RICTOR, ARHGEF12, TASOR2, KMT2E, SETX, SMC6, MFN1, TCF4,
FNDC3A, TET2, HCFC2, BNIP2, GTF2I, OGA, MPDZ, AASS, VIRMA, RSBN1, CEP95, ZNF780B, NAB1, CARF, ZNF529, TPR, ZBTB34, INPP4B, POLK, ANKRD17, BRWD3, ZNF559-ZNF177, SPICE1, ZBTB1, SCAI,
PLEKHA8, ZNF81, WAPL, AFF4, KDM5A, COG3, FER, RSF1, OGT, ZNF615, PHF20L1, ZNF624, CNTRL, LRIG2, VPS13C, PRR14L, EPC2, CEP162, CCDC88A, ZNF638, STRN, GPBP1, PGAP1, TTBK2, ZBED6,
STAG1, MAP3K1, ZNF441, ZNF649, PCNX4, LMBRD2, ZBTB5, ZNF227, ZFP14, ANKRD36B, TCF12, DNAJB14, RANBP2, ZBED5, SRSF10, JMY, EXOC5, UBR5, PHACTR2, AHCTF1, FCHO2, NIN, USP37, GDAP2, PWWP2A
